Organism: Caenorhabditis elegans
Source: WormEnrichr library GO Biological Process GeneRIF
Set type: genes linked to the term through PubMed papers that mention both

Genes (79):
- fbf-1 (Fem-3 mRNA-binding factor 1)
- eif-3.K (Eukaryotic translation initiation factor 3 subunit K)
- swsn-2.2 (SWI/SNF chromatin-remodeling accessory subunit 2)
- spd-3 (Spindle defective protein 3)
- syg-1 (Ig-like domain-containing protein;Synaptogenesis protein syg-1)
- nab-1 (Neurabin-1)
- klp-19 (Kinesin-like protein klp-19)
- tbg-1 (Tubulin gamma chain)
- ptrn-1 (Patronin (microtubule-binding protein) homolog)
- ska-1 (SKA complex subunit 1)
- npp-20 (Protein SEC13 homolog)
- dhc-1 (Dynein heavy chain, cytoplasmic)
- lab-1 (Long arms of the bivalent protein 1)
- atfs-1 (Stress activated transcription factor atfs-1)
- fkb-6 (peptidylprolyl isomerase)
- ND1 (NADH dehydrogenase subunit 1)
- fem-3 (Sex-determination protein fem-3)
- oma-1 (CCCH-type zinc finger protein oma-1)
- let-418 (Protein let-418)
- unc-89 (Muscle M-line assembly protein unc-89)
- unc-13 (Phorbol ester/diacylglycerol-binding protein unc-13;Protein kinase C)
- nuaf-1 (putative complex I intermediate-associated protein 30, mitochondrial)
- vps-51 (Vacuolar protein sorting-associated protein 51 homolog)
- gsp-2 (Serine/threonine-protein phosphatase PP1-beta)
- air-1 (Aurora kinase)
- hcp-4 (HoloCentric chromosome binding Protein)
- klp-7 (Kinesin-like protein)
- mel-28 (Protein mel-28)
- nurf-1 (Bromo domain-containing protein;Bromodomain-containing protein;DDT domain-containing protein;Nucleosome-remodeling factor subunit NURF301;Nucleosome-remodeling factor subunit NURF301-like)
- noca-1 (Non-centrosomal microtubule array protein 1)
- fem-2 (Protein phosphatase fem-2)
- mrg-1 (Mortality factor related protein 1)
- zyg-11 (Early embryogenesis protein zyg-11)
- ist-1 (IRS-type PTB domain-containing protein)
- unc-82 (Protein kinase domain-containing protein)
- bub-3 (Mitotic checkpoint protein bub-3)
- zen-4 (Kinesin-like protein)
- sas-6 (Spindle assembly abnormal protein 6)
- syx-3 (Putative syntaxin-3)
- fem-1 (Sex-determining protein fem-1)
- npp-5 (Nuclear pore complex protein 5)
- mec-6 (Mechanosensory abnormality protein 6)
- poml-1 (PON (paraoxonase) and MEC-6 Like)
- air-2 (Aurora/IPL1-related protein kinase 2)
- nuaf-3 (NADH dehydrogenase)
- cyk-4 (Rac GTPase-activating protein 1)
- coh-3 (Rad21/Rec8-like protein C-terminal eukaryotic domain-containing protein)
- snx-1 (PX domain-containing protein)
- coh-4 (Rad21/Rec8-like protein C-terminal eukaryotic domain-containing protein)
- csn-5 (COP9 signalosome complex subunit 5)
- hmr-1 (Cadherin-related hmr-1)
- ham-3 (SWI/SNF chromatin-remodeling accessory subunit 1)
- unc-18 (Acetylcholine regulator unc-18)
- hmp-1 (Alpha-catenin-like protein hmp-1;Vinculin)
- lin-41 (Protein lin-41)
- mdf-2 (HORMA domain-containing protein;Mitotic spindle assembly checkpoint protein MAD2A)
- gei-17 (E3 SUMO-protein ligase gei-17)
- oma-2 (CCCH-type zinc finger protein oma-2)
- sas-5 (Spindle assembly abnormal protein 5)
- knl-1 (Outer kinetochore KNL1 complex subunit knl-1)
- sma-10 (Leucine-rich repeats and immunoglobulin-like domains protein sma-10)
- mdf-1 (uncharacterized protein)
- bicd-1 (Protein bicaudal D homolog)
- sma-6 (Serine/threonine-protein kinase receptor sma-6)
- ndc-80 (Kinetochore protein ndc-80)
- wve-1 (WH2 domain-containing protein;Wiskott-Aldrich syndrome protein family member)
- tom-1 (Lethal giant larvae homologue 2 domain-containing protein;V-SNARE coiled-coil homology domain-containing protein)
- snap-1 (Alpha-soluble NSF attachment protein;C2H2-type domain-containing protein)
- mel-26 (Protein maternal effect lethal 26;Protein roadkill)
- mei-1 (Meiotic spindle formation protein mei-1)
- zyg-1 (putative serine/threonine-protein kinase zyg-1)
- vps-50 (Vps54_N domain-containing protein)
- unc-116 (Kinesin heavy chain)
- hmp-2 (Armadillo/beta-catenin-like repeat protein;Beta-catenin-like protein hmp-2)
- sma-5 (Mitogen-activated protein kinase sma-5;Protein kinase domain-containing protein)
- mec-4 (Degenerin mec-4)
- ccm-3 (Programmed cell death protein 10 homolog)
- lin-35 (Retinoblastoma-like protein homolog lin-35)
- pptr-2 (Serine/threonine protein phosphatase 2A regulatory subunit)

Gene list: cellular protein complex assembly (GO:0043623)
